# phanquinone

Organism: Homo sapiens
Source: Probes & Drugs

Targets (4):
- BLM (BLM RecQ like helicase): biochemical pActivity 4.8
- FFP: biochemical pActivity 6.2
- TDP1 (tyrosyl-DNA phosphodiesterase 1): biochemical pActivity 4.5
- THRB (thyroid hormone receptor beta): biochemical pActivity 4.4
